Organism: Homo sapiens
Source: Harmonizome dataset Allen Brain Atlas Prenatal Human Brain Tissue Gene Expression Profiles
Set type: tissue
Association: gene-tissue associations by differential expression of gene across tissues
Measurement: gene expression by microarray

High expression (1088):
DCAF10, KRTAP26-1, BPIFA3, RERG, OR14C36, BMP3, OR2L8, GBE1, CDKN2A-AS1, SLC22A10, RAB7B, SHISA6, SLAMF6, OR2Z1, PCSK6, ANXA2R, SH3PXD2B, THEMIS, MUC3A, FREM3, LOC100131943, LOC284837, NOS1, PPDPFL, EIF4E3,
LLGL1, DCST2, ZAN, FZD7, CASKIN2, TNFRSF9, HOXD13, DMRT3, PCDHB3, SOS2, NANOS1, OR5C1, GNG13, MAGEC2, TOMM20L, IL9R, IGF2-AS, UBE2G2, CENPW, TREML2, KRT3, WFDC10B, SUSD6, DUSP29, BRD3OS,
OR2L2, MYEOV, LOC642943, PGAP2, FREM2, VTN, LINC03042, OR10V1, PAGE4, ZNF777, KRT85, HS2ST1, FCER1G, FOXN3-AS2, LIPC, GPRC5D, WDR37, SCGB3A2, ZBTB22, CBLL2, SAR1A, KIF24, TMEM143, MAN1B1-DT, TBATA,
LAX1, SUN5, MAGEB18, ULBP1, GEMIN8P4, HSD11B1, TSPAN18, AUNIP, TMSB4XP8, VSX1, CYB561D1, OR52E2, MSLN, ATP8B3, ACO1, COP1, KRTAP5-6, RSPO3, PRR5, KRTAP6-3, RAB38, HNRNPU, XCL2, CELA2A, OR5B17,
ASB16-AS1, ZNF385A, ZC2HC1B, CDC42EP4, TLL1, C12orf56, DMRTA1, CXCL13, PLAAT5, ASCL5, INHA, LOC100128288, RNF183, SPINT3, POMGNT2, PDCD6, ANKRD19P, CD101, ANXA13, FGF3, CNKSR1, SEMA5B, PCDHB6, AANAT, SRPX,
HEY2, EFHD1, CRADD, USH1C, LGR6, CTRB1, FGF5, SPACDR, KRTAP11-1, TEX44, LOH12CR2, MDP1, PRDM7, MYSM1, APOL1, ZFPM2, AHSG, IL18BP, OR1E1, XCL1, KY, HTR4, UNC13D, MYH14, FLJ20712,
GPR45, TAS2R45, HSPB6, CRYAB, USP32P2, C11orf52, MSTN, COL6A3, PCDH20, SLC37A3, MT1A, PROP1, OR13A1, VRK1, VGF, OR4D10, GALNT10, OR6C74, IGFL3, OR5AP2, MROH7, TRIM22, OR10H4, TCAP, CXCR2,
KRTAP6-1, RSPO2, RTN4R, CT47A11, SF3A3, CCL24, HNF1A-AS1, MSL1, SHOX, USP27X-DT, SMCO3, ZNRF3, FZD9, RASA1, OR10H2, KCNU1, SLC26A10P, PASK, SSTR3, MYH2, OR4F21, BTN1A1, SLC24A2, BMP7, PSTPIP1,
LIPN, ZBTB20, SPOCD1, CREB3L1, DEFB123, IGFALS, LINC01126, ZBTB7C-AS2, IL4, OR11A1, ZNF772, FBXL19, UNC80, POLM, TRPM8, CALCA, MAFF, TRPS1, SCAP, IRS1, KRT81, GUCY2GP, OR2J2, VENTX, METTL4,
CUBN, MPL, SYP, LYN, NXNL2, CLEC18B, ZNF362, RNF5P1, DCLK2, PLEKHG6, RHOG, THSD7A, CR2, WFDC12, OR7G3, CYP4A11, UCN2, PCSK5, CLDN25, CSF3R, GNB3, NELL1, PDGFC, LYPD2, KATNB1,
GPR25, IGFN1, PRSS56, SIGMAR1, POPDC3, E2F4, MT1B, ACYP2, SYCP1, ZBTB11, ZNF677, OR51B5, ANKRD40CL, GRPEL2, CCL25, TEX56P, IL13RA2, OR1J4, SCGB1C1, SLFN12, TSPAN33, DIRC1, NF1, IL10RB, FKBP10,
MSX2, PYCR2, JPH2, KANSL1L, CCDC15, LCE1D, LINC00608, TRPC6, ZC3HC1, SERPINB10, B3GNT8, FFAR1, FBXL14, ZBTB9, WDR93, OR3A3, SHPK, RFX4, TMEM277P, POLE, LINC02877, TIPE3, GPHA2, QPCT, CALCB,
USP26, IDUA, FSCB, UPK3A, AMOT, VPREB1, GJA8, CATSPER3, L1CAM, MOS, HOXB7, EPHB3, COL21A1, PRSS55, SLC13A5, GLMP, NCR1, C1QTNF2, WNT8B, OR8H1, VCY, CDH9, SLFN13, CERS3, LOC339059,
CLSTN2, NRP2, NMNAT3, NCR3, OR8B2, VWC2, SULF2, RHO, CARD18, ATF7IP2, RTBDN, KCNA6, SIGLEC15, OR1A1, AQP8, FOXR1, ZNF283, SYNJ2, IFT57, ARHGEF10, NME9, CNGB3, FAM216B, XYLT2, FAM47B,
SEMG1, AMN, TPRG1, LPIN3, NCCRP1, LOC100286946, C3orf22, PDE1A, ASB18, MAS1L, SHANK2-AS3, ABHD14B, LCE4A, TMEM175, SNX18, PCDHGA5, PHTF1, MT1X, CTNNB1, KSR1, CD1B, CIMIP1, CSNK1G2, SLC26A1, IFI6,
EMX2OS, CLDND2, FGF8, TMUB1, OR13J1, KRTAP13-4, UBXN8, CACNA1F, PSG9, GABRP, SERPINA3, OR10A5, SPRR1B, KRTAP20-1, DOCK3, DPF3, LENG8, DRC10, BRS3, MT2A, SNX12, GSAP, IL36A, ADH4, HPCA,
SLITRK3, OR51D1, VN1R64P, SILC1, FHIP1A, LOC643797, UPK3B, KRTAP12-2, TPP2, TJP1, SP5, TEX261, PIAS1, ZNF252P-AS1, POGLUT1, ZC4H2, LRRC3B, PSMA1, CLDN4, ASB16, TRARG1, LINC00334, RASL12, GMDS, FAM178B,
KIT, PLA2G5, STRN4, SEMA4D, NPTXR, OSCAR, C1R, TECTA, ANTXR2, SACK1E, DNAH3, C11orf16, ADGRV1, AP1G2, MT1G, FGF22, RFPL4B, CRHR1, SLC29A4, KRTAP10-9, LCAT, LATS2, SLC44A1, EMX2, CARTPT,
TMEM151B, KRT33B, USP18, LOC389033, HTT, VSTM1, NOS3, MRPS34, FOXC2, AGBL2, NAA11, ARMC6, NME3, SLFN11, GHSR, ELMOD2, TRIM72, AQP2, ESYT1, OR1F1, EMX1, CNFN, POLR2A, PRIMA1, ALPK1,
USF3, WSCD2, OTOF, SDCCAG8, GLDC, SEMG2, TSHR, RTP2, MAB21L4, GCNT2, SCAF1, PP12613, CXCR2P1, ITPKB, CT47A3, CDSN, HYLS1, CPA5, POLR1HASP, NKX6-3, HNF1A, SPATA16, CD96, CCT8L2, COG7,
MROH6, KRTAP5-9, PGCKA1, OR10J3, OR10G9, TNC, SMCR5, GPANK1, KRTAP19-1, KRTAP19-4, FAM47C, OR2L3, GJB7, TLX2, P2RX6, FREM1, CCDC61, NSUN5, ZNF668, MUC4, GLI1, PRSS58, KRTAP21-1, FAAP20, SLC47A2,
KIAA1143, PTGES2-DT, MAP3K1, BLK, HCN4, RIPOR1, C17orf107, FGFR1, CHN2, METTL22, PI3, ALPG, HASPIN, POMT2, ADAMTS3, IFNAR2, ENPP3, SPAM1, VEGFD, DCANP1, FSTL3, RARA, P2RY2, COMMD5, FBP2,
GPR157, TAS2R14, SLC45A2, LINC00661, IL13, UNC93B5, C21orf58, ZSCAN1, CARINH, OR5F1, ALPP, MAEL, CFAP107, CMYA5, SMOC1, PCDHGB3, KRTAP8-1, COL27A1, TSPAN11, HPCAL1, PRMT2IP, ZNF805, TAPBP, SRC, EPHX3,
OR10R2, CYB5A, CXorf58, REG3G, CD300LB, CPA6, OR2D3, MUC20, NCAPH2, ZFAND3, ADARB2-AS1, IFITM5, LYPD3, INHBC, LOC100129104, ITGA7, BPIFB2, ZNF436-AS1, PINLYP, ORMDL3, TCL1A, CUL4A, KRTAP19-6, DAB1, LENEP,
MIR600HG, ITIH3, LINC00339, PRUNE2, FYB2, SLC22A3, SLC12A4, TMEM82, ADAMTS1, TMEM94, CLEC4M, NWD1, SCARA5, ADAMTS18, DYNLT2, PATL1, WT1-AS, MYRF-AS1, MNMIP1, THOP1, RHBDD1, OR5H6, PEX26, RBBP8NL, CRYGN,
ISM2, UGT2B17, ZNF586, HAS2, KRTAP2-3, SLC2A9, KRTAP10-12, HOXC4, ARHGAP8, KRT8P45, MARCHF5, NEUROD1, VSTM5, DNAH9, SOAT2, APH1A, DNAAF6, FLRT3, GAST, UBN2, OR1D2, CLEC18A, GSN, TCL6, OLMALINC,
EPHA4, LOC100130285, CPNE2, GOLGA6C, SFRP2, OR8D1, OR2B11, PERM1, CDK5R2, LOC100289060, PSTPIP2, ABCA8, ARTN, KRTAP10-8, CTRB2, WDR77, AMH, DEFB126, ARHGEF15, SPEM1, HIPK2, ZDHHC20, ZNF579, KRTAP5-3, OR2M1P,
HMCN1, ZAR1L, FAM106A, FGL2, NAXD, COL6A6, LBX2-AS1, KRT35, KRT72, MIP, PLG, DEFB135, BBS5, SVEP1, TTC36, MYPOP, CD9, TCEANC, SIRT5, HRH3, GSTCD, CRACR2B, FAM163A, IFT140, CYP39A1,
TGM7, KAAG1, GRN, ALG10B, DOLPP1, TSLP, LINC02693, TBXT, LOC729839, CCIN, GMEB2, SERPINA1, ADGRD1, PKP2, KRTAP10-7, RHCG, TAAR5, LOC100131315, LOC401480, MT1L, FGF2, JAK3, OR8G2P, USH1G, GRB7,
WFDC8, SF3A2, CNOT1, HEXB, TMEM258, SLC16A8, ENTPD5, GPR3, PRKG1, GFRA4, LOC554207, WNT2, DKFZP434A062, TAS2R31, GNRHR, KCTD6, C1GALT1, RNASE13, SFRP4, DOK2, NEURL3, CHRNA9, ICOSLG, PRDM6, LCE1C,
ZXDA, TMEM134, OR6M1, HCP5B, LRCH4, OCEL1, LOC284825, PLAC4, CDPF1, KLHL33, OR5I1, MARF1, NRN1L, AVIL, HMGA2, PNPLA4, CIMAP3, OR51G2, TAAR6, APOLD1, PDE3B, TTC38, FUT6, OR6V1, SCGB1D4,
MRPL49, DLAT, GLRB, SCO1, MAB21L3, OR52K2, DPY19L1P1, HSDL1, LOC100128843, SMR3A, ILRUN, FAH, KRT34, OR4D2, OR9G1, LPAL2, COL2A1, KRT8, ZNF566, ZNF599, NMUR2, ARMC8, C12orf71, PTPN22, CYP26C1,
SLC12A3, CCNJL, C11orf42, ADRB3, ADM5, INTS1, PIH1D2, PROK1, BORCS8, NPAS3, ADIRF, NKX2-3, SRSF1, HNMT, SERPINB3, RREB1, TRANK1, DRD2, RBPJL, PSMB11, GDF5, KCNG2, OR4D11, RASD1, MX2,
HS3ST3A1, SPRR3, DEFB136, LPA, ARHGAP42, KRTAP3-3, DUX4L15, EXOC3L1, SLIT3, PTGER2, RAET1K, STRN3, JADE3, PTMS, GCM1, UBTFL1, MRGPRD, CD4, ZBTB26, OPN4, DHX32, WDTC1, COL19A1, PATZ1, ZNF544,
LINC00619, CACNG4, PSMB9, AVPR2, CBY1, YEATS2, FGF17, C16orf89, FOXJ3, KRTAP9-8, LMAN1L, PSMD14, TPT1-AS1, LOC100288233, UPB1, ECH1, DNAAF8, CACNA1A, LCE2D, FAM78A, ZNF702P, P2RX2, OR4A47, PELP1, IGSF23,
RASGRP4, ADGRG3, TNFRSF13C, SH2D2A, SDHC, AOC4P, OVOL3, ARX, MTBP, BAALC-AS2, ABCA9, PP14571, APOL6, SLC24A4, GPR52, C6orf47, CLEC10A, TCTN1, FGF4, CASC2, C8orf76, NOD1, MERTK, ARSJ, KRTAP10-3,
ZC2HC1C, GASK1A, ACTRT1, LINC00847, PIGV, IFI16, NRP1, FFAR4, NAT2, TCHH, ANO7, HTR2C, SIT1, SLC5A2, IRGC, SDSL, FOXI3, SLC6A5, CXCL6, NFKBID, EGFEM1P, GGACT, SP7, SLC6A19, TNRC6B,
ZNF155, HTR3A, ALX4, THSD1, HSPB2, KLK3, P2RY4, FAM74A1, CLYBL, C22orf46P, LAMB2P1, ACP7, POM121L1P, S1PR3, LTBP2, ZNF765, PAX9, NPAS1, LRAT, CARNS1, PCDHB17P, CFAP95, ZNF548, DKFZp434L192, SGCD,
KRTAP10-2, ABRA, KCNG4, P2RX6P, OR10A6, OXLD1, SNX11, OPN1MW, EDA, CSHL1, PPARG, SEMA4G, SLC1A3, MKX, AFMID, TDRD9, EXOC3L2, GLYAT, TEDAR, ENPP5, SYNPO2L, LOC100132062, OPHN1, ZDHHC23, ILF2,
PRSS53, MAFIP, AP5S1, ADAMTS14, MICA, TXNRD3, ARHGAP15, OXT, TMEM187, FITM1, LRRC63, YY2, KCNAB1, MYL10, MAIP1, ZNF843, TMEM14EP, FATE1, DYM, CA8, PNMA5, LOC729680, OR52R1, SIRPB2, HSH2D,
HES7, SOX30, ATF7, ACSBG2, KRT4, EPHA7, ESYT3, LHFPL5, TSPAN10, ZMAT4, ADAMTSL4, MDGA1, NEU2, VAMP2, STON2, AK7, TGFBR3, STIM1, ZNF700, TCF15, CCDC70, RBM33, PLA2G15, SLC26A11, KPRP,
CHODL, ECM2, TNFSF14, HNF1B, MFSD2B, PRSS8, CSRP3, DEFB4A, MSX2P1, DNAJB13, RAP1GAP2, CAPN13, DIXDC1, EPS8L3, OR5B21, DEFB124, NFATC4, GEMIN7, TMEM116, MIR646HG, PPP1R14C, PLLP, LOC729603, TRIM29, TBC1D28,
PM20D2, SYPL2, SLC52A1, TMEM100, EEF1AKMT3, ZACN, LOC729173, AHNAK, HIGD2B, ADAMDEC1, GABRQ, ID3, CABP4, NEK8, PATE3, KRT28, FOXJ1, RTN3, GSX1, KLF1, ST6GALNAC4, PTPRK, OR2C1, TOM1, TMEM185B,
ENPP7, GPR119, OR11H12, CDC42EP1, TPRA1, KLK14, KLHL2, GOLGA6L2, TSPYL2, AGFG2, SPAG6, EEF1A1P32, KCNIP3

Low expression (508):
EBAG9 ATP5PD GRK2 LOC202181 WBP11 CCDC43 UBAP2 PRR16 CWC15 KCTD5 EPHB6 NPEPPS NDUFA1 RERE PSMA3-AS1 SRP72 ATP6AP2 ZFR CLVS2 ZNF326 UQCR10 ASIC1 NUCLEOLIN EIF3J RAB8A
CCDC137 EID1 ACTA2 NCOR1 SUGT1 LOC391722 PMS2 TMEM163 CAP2 GLMN WASL RAB5B FNBP1 BMS1 DNAJC8 ANKRD20A8P RP9 NFXL1 TGS1 UBE2H POM121B RAD23A OXR1 SRSF4 ATP6V1B2
BMP2K MRPS9 POU3F3 SIPA1L2 ANKRD20A13P IQUB KCNJ14 CDK13 LOC100129361 ITPKA HSPD1 FARP1 PPIAP31 RAB11FIP1 GOLGA2P5 NOP10 LOC344593 LDB2 FAF2 SETD2 LOC728327 SERTAD4-AS1 NDUFB10 SMARCA4 HSD17B4
SLC39A10 RNPS1 F8A1 BAIAP2L2 ATP5F1E LZIC MGC34800 GDAP1 VPS35L FAM95C LOC145837 PNPLA8 INPP4A EDN1 WWC2 RAB12 GRPEL1 RHBDF2 LSG1 LOC126170 ZNF462 ADAM12 DNAJC15 RSRC2 RAB2A
LOC441601 TADA2A NAA35 NPIPB4 AKAP12 RTN4IP1 SLC9A1 LAMTOR2 SEPTIN7P2 IMMT NDUFB4 MPHOSPH8 LOC729313 CLEC7A BCAT1 ACTR2 STAC COPS9 SAMHD1 TAF1B MED12L CCDC93 SLX4IP PLCXD1 SLC4A1AP
RANGAP1 OBSCN-AS1 MVB12B KMT2A FKBP15 ARID5B LTK BRD3 PPIA UBIAD1 ARPC5 PRRC2C AFAP1 FKRP ANKRD20A12P MRPS17 ARFGEF2 UPF1 STAT5B NOL7 PTH1R RELB SLCO4C1 ARGLU1 PIAS4
LOC402644 ZNHIT1 ATP11C RBM12 CYRIA HOOK3 CEP290 COX18 RNF19A FAM193A FTSJ3 IFT54 PPM1A MAN1A2 FIP1L1 ACSL5 UBE4A COLQ NCOA3 LOC100287852 TOX3 YY1P2 RNF38 PET100 FOXP2
INHBA USP33 LOC643997 CDV3 MIF SUGT1P1 DKC1 PSD4 PNMA1 LRRC3 FKBP5 KHSRP IBTK POU3F2 VEPH1 FOXN3 CERS6 MPC1 TRUB2 IPO7 NDUFC1 RASSF2 ATG4D COX8A CCSER2
PABPC1 MRPL21 FASTKD2 MRPS24 ATP5PO MRI1 FLJ43681 PLEKHA1 ARHGAP6 ACIN1 UVRAG MMUT GPHN LOC131055 MCTP2 INPP5E PSMD10 WDR31 HSF1 CDH11 KLHL27 SLC10A4 PTP4A3 CPED1 PANK2
GAPDH KLHL8 TFRC CCM2L ZNF780B TJP2 NDUFB8 NDUFV3 PARGP1 LOC730234 CHMP4B ANKRD20A11P RBM25 TBC1D10C ATP6V1F HSP90AA1 NDUFA2 ANKRD27 LINC01116 PSMD2 PPP1R12A RNF115 TBX15 PARVB MYL12B
RAD51AP2 RPL23AP53 PID1 IGLL3P NXPE2 SMAD2 RAB7A UTP23 C17orf75 SACK1F DYNC1LI2 NDUFA13 ADGRL2 SLC25A3 ZBED4 SLCO1A2 ANKRD20A5P ATP5MG DCBLD1 MYEF2 SLC16A5 MTIF2 C2CD5 RFPL4A TOB1
PGBD4 IK APOO INCENP CLIP3 AKAP10 ADAMTS19 FRZB TCF25 ZBTB43 GSK3B ANKRD20A9P MDH2 EOGT C19orf47 ARCN1 SPATA31C1 STK24 MEIS2 MTPN EIF2AK2 PHKA2 TFF3 SCN8A TMEM38B
LCN2 DMXL2 MATN3 RRP7A EFNA2 ACVR2B NUAK1 CDK11B CIRBP-AS1 MFN2 USP4 CABLES1 ABCG1 TRMT2B SLC39A7 EYA3 PITRM1 GTF3C1 WIPF2 ERRFI1 BCL6B NARS1 KIF21A LOC342541 TES
SLC20A2 UBN1 ACP5 CHD8 PPP2R5E ACTA1 NUP43 LRP6 LOX C8orf33 GPATCH4 ZDHHC2 CIC EP400 ZNF331 VDAC2 RPP38 CUEDC1 LINC01547 SCYL2 ADGRL3 NUDT9 SEPTIN7 CKB LOC100288367
RFX1 MTCL1 GFPT1 SPRYD4 SYK CCDC149 MAPKAPK5 LRRC37A4P PRR14L NDUFAF2 GALT AK3 DDX42 SLC25A26 TRIM69 PITX2 NCOR1P1 ENG IER3 ANKRD20A3P DYNLRB1 BECN1 ROBO2 ROBO1 USP6NL
CSNK1A1P1 IL1B NPLOC4 PABPC4 EIF4G3 MRPL48 SENP1 LOC100134173 ZNF480 CAMTA2 CDC5L HLF SUDS3 LIMK2 FST MAB21L1 TRPV1 NALF2 VAC14 CDK9 EIF1 BLOC1S6 NPIPA5 TRIM64B SOX12
LYG2 SAMD1 LOC100147773 SETD3 BNC1 SIK2 DCTN1 ADCK1 RDH13 YY1 EZH1 NLRP2 CCDC91 STOML3 RUVBL1 TTC39C GFOD3P PLCL2 MAX PTPN18 TLK2 ITFG2 GDE1 GOLM2 CD48
MRM1 ATP5ME FHIP2A HSPA12B ENTPD1 SUCLG1 SPIN1 MTLN BTBD7 DDX3Y OR4C11 KDM4A NUP93 HYOU1 WASHC2C ACBD6 UBE2Q2P1 GNE ZNF641 HINT1 KLF10 PFDN1 PSMB4 SLC25A52 TRPM6
FIZ1 C19orf53 PCDH12 SERF1A DLGAP4 NXPE3 DROSHA TMEM92 ZNF883 GPRASP2 EIF4H ARHGAP35 LSM7 MYH7B FOXO3 JPX MPPED2 COX5B PPIAL4A PPIAL4G MED15 BPHL RINL VNN1 LINC00597
SERBP1 PSMB7 NUS1 UQCRQ WNT3 MACF1 EP300 NOL4L TSLIG2 AKAP8L NDUFB9 SSH2 PCMTD1 STAU1 PTPA OTUD5 COL9A3 TM9SF4 USE1 ABCD1 PLXND1 ZNF587 MVK TSR2 N4BP3
SNX16 KRTAP4-8 FHDC1 ATP5MC3 CBX1 SAMD3 TOMM7 ZBTB40

Gene list: pyramidal cells of rostral CA4
